MESP2 (mesoderm posterior bHLH transcription factor 2)
Homo sapiens, ChEA3 tissue library, muscle

Content: genes co-expressed with the factor in samples of this tissue

Co-expressed genes (300):
MEN1, AK8, PGRMC1, SLC16A13, RNPEP, PEF1, SLC25A1, CCDC74B, CAMK1, SIGMAR1, NT5C3B, SHISA5, TPGS2, TAGLN2, SLC39A1, PUSL1, YDJC, VAT1, HAUS7, PNMA6A, UNC119B, TKT, NADK, GPRIN1, CERS2,
EIF3D, PERP, APH1A, RPSA, SHKBP1, SMKR1, PRPS2, C17orf58, ARF1, PPP4C, RPL18, HDAC1, DVL2, ZNF503, FUCA2, PRTFDC1, TRIM11, HMG20B, SRSF9, RGS19, SLC1A5, SCAMP4, PPM1M, RPS2, TRIP6,
TP53, IP6K1, SPEF1, GNL1, ARID3C, NAGA, MAPK3, ANKS6, UNC45A, PRKCSH, RUSC1, MTA2, AGBL5, PLD2, SMARCD2, RNF40, ADISSP, RNF26, SF3B2, KDELR1, G6PD, CSNK1E, FANCG, RPL7A, INTS14,
NLGN2, MTX1, PGLS, RANGAP1, GLMP, TTLL12, PTPN9, LRP11, RPS4X, ISL2, DPM2, POLDIP3, ACD, SMPD2, CORO1B, EEF2, SLC35B4, GDI1, RUMY2, FOXG1, TMEM121, F12, TLCD1, APRT, VANGL1,
PTBP1, GMDS, TMEM115, CDIPT, KLHL17, PRELID1, CNP, NLE1, BAX, PIERCE1, TRPV4, KIF7, ACTG1, GANAB, FNDC8, ZNF581, GJD3, SV2A, MGAT4B, SNRPB, PRR14, ELF4, PHGDH, RCC2, SLC25A35,
TM9SF1, DNAL4, APEX2, TRAF7, RUMY1, SPATA2L, NEIL3, CDT1, NUMBL, EVA1B, PCNA, CAPN5, RPL36A, PIK3R2, CRTAP, RAB34, EEF1A1, GFI1, PYGL, SLC35B2, ARHGDIA, MXRA8, CDC45, JOSD1, TMEM54,
SENP3, XPO6, PACC1, RTN3, FEZ1, GLA, UBE2I, RNASEH2A, RAB36, NMRAL1, MAPK7, TSEN34, PCGF2, PCOLCE, EXO1, C9orf40, GPR108, YARS1, SSH3, FNDC4, RUMY4, FNDC11, FAF2, PCED1A, RP11-345F18.1,
RARG, CMTM6, RUSF1, GUK1, MIS18A, CD81, HBQ1, ASF1B, TSPAN4, ENTREP3, EIF3I, ZNF815P, MROH6, ADH5, SEPTIN8, FOXF2, GALK1, CDC7, TOP1MT, SHROOM1, GNB2, PRRT1, GRINA, USP44, RPL8,
NR2F1, HEXB, MMP17, SSR2, RAB13, CACNB3, AC018755.16, CDKN2A, CDK2, HMGN1, SLC25A22, RPLP0, HPRT1, MTHFD1L, CCT4, EIF2AK1, PPP1R8, PFKL, LDOC1, POC1A, DLX4, HPS1, RPL4, SLC29A3, CLTA,
CANT1, LMAN2, KCNB2, DDOST, NRSN2, ENKD1, CHTF8, HOXD13, SGSH, TCTN3, FBL, C17orf100, RAB35, GEMIN4, CDC25A, HOXB5, ANP32B, MAD2L1, TNFRSF1A, HMGXB4, MINPP1, DEGS1, MIEF1, ATP8B2, STX5,
B3GNT9, FANCI, RFC3, FOXC1, PRPF19, MAN2B1, HS1BP3, AP3S1, HESX1, SMARCD1, WDR54, CCDC74A, NMU, RMI2, FANCA, SLBP, TSNAXIP1, GPX1, RUMY3, MARVELD1, CKMT1B, DAP, WIPI2, GRN, LPCAT1,
THOC3, APOBEC3C, RRM2P3, SLC75A1, EEF1G, NHLRC4, MTCH1, ERGIC3, VKORC1, TSSK6, SMIM45, MTPN, MTFR2, B3GAT3, PIANP, CSK, TXLNA, METTL27, RAB5C, IRAK1, ZSCAN12P1, DEAF1, RETREG2, ZDHHC12, PMM1
